# NB4

Organism: Homo sapiens
Source: Enrichr library ARCHS4 Cell-lines
Set type: genes most highly and specifically expressed in a cell line or tissue across uniformly processed public RNA-seq samples
Resource: http://amp.pharm.mssm.edu/archs4

Genes (2395):
A3GALT2, ABCB10, ABCB10P1, ABCB10P4, ABCB11, ABI3, ABITRAMP1, ACAP1, ACOT12, ACOX2, ACP4, ACRBP, ACRV1, ACSL5, ACSM4, ACSS1, ACTG1P24, ACTL7B, ACY3, ADAM11, ADAM28, ADAM8, ADAMTS10, ADAMTS17, ADAP1,
ADCY7, ADGRA2, ADGRB1, ADGRE1, ADGRE2, ADGRE3, ADGRE4P, ADGRE5, ADGRG3, ADGRG5, ADHFE1, ADM5, ADORA2A, ADORA3, ADPGK, ADPRH, ADRB1, ADRB2, AEBP1, AEBP2, AFF2, AGAP10P, AGAP2, AGAP7P, AGER,
AGGF1P1, AGGF1P10, AGGF1P2, AHCYP2, AHRR, AIF1, AK3P3, AK4P4, AKAP17BP, AKNA, AKR1C7P, AKR1C8, ALDH16A1, ALG1L11P, ALG1L12P, ALG1L13P, ALG1L2, ALG1L3P, ALG1L5P, ALG1L6P, ALG1L9P, ALMS1P1, ALOX5AP, AMD1P3, AMIGO3,
AMPD3, ANAPC5, ANGPTL2, ANGPTL6, ANKDD1B, ANKLE1, ANKRD13D, ANKRD22, ANKRD31, ANKRD33B, ANKRD34C, ANKRD35, ANKRD55, ANKRD63, ANPEP, ANTXR2, ANTXRL, ANXA8, ANXA8L1, AOAH, AOX3P, AP5B1, APBB1IP, APEX1, APOBEC2,
APOBR, APOC2, APOC4-APOC2, AQP5, AQP8, ARF4P2, ARGFX, ARGLU1, ARHGAP15, ARHGAP25, ARHGAP30, ARHGAP45, ARHGAP9, ARHGDIB, ARHGEF2, ARHGEF6, ARID3C, ARID5A, ARL11, ARL13A, ARMC12, ARPC4-TTLL3, ARR3, ARRB1, ARRB2,
ARSB, ART3, ASB12, ASB14, ASB2, ASCL2, ASGR2, ASIC1, ASIP, ASNSP3, ASPNAT, ASPRV1, ASS1, ASS1P12, ASTL, ATE1OSP, ATF4, ATF4P1, ATF4P2, ATF5, ATG16L2, ATG4D, ATP13A4, ATP1A3, ATP23,
ATP2A3, ATP2B2, ATP2B3, ATP6V0E1P3, ATP6V1G1P7, ATP6V1G2, ATP8B4, AURKAP1, AVPR1B, AVPR2, AZU1, B3GNT8, BAG1, BAHCC1, BAK1P1, BANF1P2, BANF1P5, BANK1, BARX1, BATF, BATF3, BCL11A, BCL2, BCL2A1, BCL2L10,
BCRP3, BDH1, BDH2P1, BEND5, BGLAP, BICRA, BIK, BIN2, BLACE, BLMH, BMS1P7, BNIP2, BNIP3P11, BNIP3P15, BNIP3P16, BNIP3P17, BNIP3P18, BNIP3P22, BNIP3P24, BNIP3P26, BNIP3P29, BNIP3P41, BNIP3P5, BOLA2P2, BOLA3P4,
BORCS8-MEF2B, BPI, BPIFA4P, BPIFB4, BPIFB9P, BRAT1, BRS3, BTBD6P1, BTG1, BTK, BTNL10P, BTNL8, C10orf143, C11orf16, C1GALT1C1L, C1QA, C1QTNF3, C1QTNF3-AMACR, C1QTNF4, C3AR1, C3orf86P, C3P1, C5AR1, CA5AP1, CA7,
CA8, CAB39P1, CABP1, CACNA1E, CACNA2D4, CALCB, CALHM1, CALML6, CAMK2G, CAMKK2, CAMKV, CAMLG, CAMP, CAPG, CAPN11, CAPN3, CARD16, CARD8, CARD9, CARMIL2, CARS1, CASC3, CASP1, CASQ1, CASQ2,
CASZ1, CAT, CATSPER1, CATSPER3, CATSPER4, CATSPERQ, CBFA2T3, CBX3P2, CBX3P4, CBY3, CC2D2B, CCDC146, CCDC154, CCDC169, CCDC169-SOHLH2, CCDC188, CCDC197, CCDC61, CCDC69, CCDC73, CCDC86, CCDC88B, CCDC88C, CCDC9, CCER2,
CCL2, CCL20, CCL23, CCL24, CCL25, CCL3, CCL3L3, CCL4, CCL4L2, CCL5, CCL7, CCNA1, CCNB1IP1, CCND2, CCND3P1, CCNJL, CCPG1, CCR1, CCR2, CCR3, CCR5, CCR8, CCT6A2P, CCT6B, CD101,
CD163L1, CD1D, CD2, CD200R1L, CD244, CD248, CD300A, CD300C, CD300LB, CD300LF, CD302, CD320, CD33, CD37, CD38, CD3D, CD4, CD48, CD52, CD53, CD5L, CD69, CD70, CD72, CD79A,
CD79B, CD82, CD84, CD86, CD93, CDAN1, CDC27P1, CDC37P1, CDCA4P4, CDCA7, CDCA7L, CDCP2, CDH12P2, CDK15, CDK2AP2P1, CDK2AP2P2, CDK3, CDK5RAP3, CDKN2D, CDRT15, CDRT15L2, CDRT15P1, CDT1, CDX1, CDX2,
CEACAM18, CEACAM21, CEBPA, CEBPD, CEBPE, CELA1, CELF2, CELF6, CEMP1, CENPUP2, CEP164P1, CEP57, CERKL, CERS1, CERS3, CERS4, CES1, CETP, CFAP144P1, CFAP58, CFD, CFHR2, CFP, CGAS, CHAT,
CHD5, CHI3L1, CHID1, CHKB-CPT1B, CHRM5, CHST11, CHST13, CHST4, CHSY1, CIB3, CICP16, CICP22, CICP3, CICP4, CIDEB, CILP, CILP2, CIR1P2, CITED1, CITED4, CKLF-CMTM1, CKM, CLC, CLCN3P1, CLCN7,
CLCP2, CLDN9, CLEC11A, CLEC12A, CLEC12B, CLEC17A, CLEC1B, CLEC3B, CLEC4A, CLEC4D, CLEC4E, CLEC5A, CLECL1, CLK2P1, CLN6, CLNS1A, CLTCL1, CLYBL, CMAHP, CMKLR1, CMPK2, CMTM1, CMTM2, CMTM3, CNGA4,
CNN2P1, CNN2P9, CNR2, CNTF, CNTNAP4, CNTRL, COCH, COL11A2, COL23A1, COL6A4P2, CORO1A, CORO7, CORO7-PAM16, CORT, COX11P1, COX20P2, COX4I1P2, COX5BP6, COX7BP1, COX8C, COXFA4L2, CPA3, CPA6, CPLX3, CPNE1,
CPNE9, CPO, CPSF1P1, CPSF4L, CPT1A, CPXM1, CR1, CRACDL, CRACR2A, CRACR2B, CRHBP, CRHR2, CRLF2, CROCC2, CRYBB1, CSF1R, CSF2RA, CSF2RB, CSF3R, CST7, CSTA, CSTL1, CT45A11P, CTAGE1, CTAGE7P,
CTBP1, CTBP2P5, CTDP1, CTSC, CTSE, CTSG, CTSS, CTSW, CTXND1, CUL4A, CUX2, CX3CR1, CXCR1, CXCR2, CXCR2P1, CXCR3, CXCR4, CXXC1, CXXC1P1, CYBB, CYP1B1, CYP27B1, CYP2A6, CYP2D7, CYP2D8P,
CYP2E1, CYP2G1P, CYP2T3P, CYP3A51P, CYP3A7-CYP3A51P, CYRIA, CYTH2, CYTH4, CYTIP, CYTL1, DACH1, DAP3P1, DAP3P2, DAPP1, DBH, DBP, DCAF13P1, DCANP1, DCSTAMP, DCT, DDN, DDX10P1, DDX11L1, DDX11L10, DDX11L2,
DDX11L5, DDX12P, DDX28, DDX39BP1, DDX39BP2, DDX4, DDX51, DEF6, DEFB1, DENND1C, DENND3, DERL3, DES, DFFBP1, DGAT2, DGAT2L6, DGAT2L7P, DGKG, DGKZ, DGKZP1, DHRS9, DHX15, DIAPH1, DIS3L, DISC1,
DLL1, DLX4, DMRT1, DMRT3, DMXL2, DNAJB8, DND1, DND1P1, DNM1P32, DNM1P38, DNMT1, DNMT3L, DOC2GP, DOCK11, DOCK2, DOCK8, DOK2, DOK3, DOP1B, DPEP2, DPEP3, DPRXP4, DPY19L1P2, DPY19L2, DPY19L2P1,
DPY19L2P3, DPY19L2P4, DPY19L2P5, DRC10, DRC7, DRICH1, DRP2, DTX2P1, DUSP15, DUSP2, DUSP5P1, DUSP8P1, DUSP8P2, DUSP8P5, DUT, DUTP6, DUX4, DUX4L37, DUX4L50, DUXA, DUXAP4, DYM, DYNLL1P4, DYSF, E2F1,
E2F3P1, E2F6P4, EAF2, EBAG9P1, EBF3, EBF4, EBI3, EBPL, ECE2, ECEL1P3, ECSCR, EDDM3B, EEF1DP4, EEF1DP7, EEF1E1P1, EEF1GP8, EFCAB8, EFCAB9, EHMT2, EIF1P4, EIF3A, EIF3D, EIF3EP1, EIF3G, EIF3J,
EIF3L, EIF3LP3, EIF4BP8, EIF4EBP1P1, EIF4EBP3, EIF4HP2, ELANE, ELF1, ELFN1, ELMO1, ELOCP19, ELOCP28, ELOVL3, EMID1, EMILIN1, EMILIN2, EMP3, ENDOU, ENKD1, ENO1P4, ENPP7P10, ENPP7P5, ENSAP3, ENTPD1, ENTR1P2,
EPX, ERAP2, ERAS, ERICH2, ERICH6B, ERLEC1P1, ERLIN1, ERP27, ERP29, ETS1, ETV6, EVI2A, EVI2B, EVL, EVPL, EVX2, EXOC3, F8A1, FABP5P5, FAHD2CP, FAM151A, FAM169BP, FAM180B, FAM182B, FAM197Y3,
FAM197Y6, FAM197Y8, FAM201B, FAM209A, FAM209B, FAM216A, FAM217A, FAM228A, FAM25EP, FAM27D1, FAM30B, FAM30C, FAM43A, FAM47C, FAM53B, FAM78A, FAM86B2, FAM86FP, FAM86GP, FAM86HP, FAM86LP, FAM86MP, FAM90A1, FAM90A17, FAM90A26,
FAM90A2P, FAM91A3P, FAR2, FASTKD4, FBN3, FBP1, FBRSL1, FBXL12, FBXL14, FBXL15, FBXO41, FBXO43, FBXW12, FCAR, FCER1G, FCF1P2, FCGR1A, FCGR1BP, FCGR1CP, FCHO1, FCHSD2, FCN1, FDX2, FDXACB1, FERMT3,
FES, FFAR4, FGD3, FGF17, FGF6, FGF9, FGFBP3, FGFR1OP2, FGR, FHIP1B, FHL3, FIBCD1, FITM1, FKBP6, FLACC1, FLI1, FLRT1, FLT3, FMNL1, FNBP1, FNDC8, FOLR2, FOXD4, FOXD4L1, FOXN4,
FOXO6, FOXP3, FPR1, FPR2, FRAT1, FRAT2, FRMPD2B, FSCN1P1, FTCDNL1, FUT2BP, FUT4, FUT7, FYB1, G0S2, G6PC2, GAB2, GAB3, GABRR2, GAK, GAL, GAL3ST2, GALNT9, GALR3, GAPDHP22, GAPDHP41,
GAPDHP42, GAPDHP51, GAPDHP52, GAPDHP62, GAPT, GARS1, GAS2L2, GAS7, GATA1, GBGT1, GCGR, GCSAML, GCSHP3, GCSHP4, GDAP1L1, GDF1, GDF9, GFI1, GFRA3, GGN, GGT1, GGT5, GGTLC5P, GH1, GHRL,
GIGYF1, GIMAP1, GIMAP2, GIMAP6, GIMAP8, GIT2, GLP1R, GLUD1P3, GMFG, GMIP, GNA15, GNG2, GNG3, GNGT2, GNL3LP1, GNMT, GOLGA2P11, GOLGA2P3Y, GOLGA6A, GOLGA8CP, GOLGA8DP, GOLGA8EP, GOLGA8F, GOLGA8G, GOLGA8J,
GOLGA8K, GOLGA8M, GOLGA8N, GOLGA8O, GOLGA8Q, GOLGA8R, GOLGA8S, GOLGA8UP, GOLGA8VP, GPA33, GPBAR1, GPR132, GPR141, GPR146, GPR150, GPR152, GPR174, GPR179, GPR183, GPR25, GPR34, GPR35, GPR55, GPR65, GPR68,
GPR84, GPR85, GPSM3, GPT2, GPX7, GRAMD4, GRAP, GRAPL, GRIFIN, GRIK3, GRIN2D, GRK1, GRK2, GRWD1, GSTM2P1, GTF2IP23, GTF2IP9, GTF3A, GTSF1, GUCY2D, GUCY2F, GUSBP4, GYPC, GYS2, H1-7,
H2AB3, H3-7, H3P4, HACD4, HAL, HAPLN4, HAS1, HAUS6P3, HCG4P3, HCG4P7, HCG9P5, HCK, HCLS1, HCST, HDAC10, HDC, HDGFP1, HEATR4, HEATR9, HENMT1, HERC2P10, HERC2P11, HERC2P7, HERC5, HESX1,
HEXA, HEXD, HFM1, HGF, HHEX, HHLA2, HIF1AP1, HK3, HLA-DOB, HLA-J, HLA-T, HLA-Z, HLX, HMGA1P2, HMGA1P8, HMGB1P1, HMGB3P22, HMGB3P24, HMGN2P34, HMGN2P40, HMX2, HMX3, HNRNPA1L2, HNRNPA1P17, HNRNPA1P21,
HNRNPA1P49, HNRNPCP7, HNRNPKP5, HNRNPLP2, HOMER3, HORMAD2, HOXA1, HOXA10, HOXA11, HOXA13, HOXC10, HOXD12, HOXD13, HPDL, HPGDS, HPS1, HS6ST1, HSD17B11, HSD17B1P1, HSF2BP, HSF5, HSFX1, HSFY1, HSH2D, HSPE1P18,
HTATSF1P2, HTR2B, HTR4, HTRA3, HVCN1, HYAL3, HYDIN2, ICAM3, ICAM4, ICOSLG, IDI2, IDUA, IFFO1, IFITM10, IFITM5, IFNA1, IFNA11P, IFNA13, IFNA20P, IFNA8, IFNL3P1, IFNWP19, IFNWP2, IGBP1, IGFBP2,
IGHM, IGLCOR22-1, IGLL1, IGLV1-51, IGLV5-52, IGLVIVOR22-2, IKBKB, IKBKE, IKBKGP1, IKZF1, IKZF2, IL10RA, IL11RA, IL12B, IL16, IL17B, IL17C, IL17RA, IL17RE, IL18RAP, IL1B, IL22RA2, IL2RB, IL2RG, IL33R,
IL37, IL3RA, IL4, IL6R, IL9R, IL9RP3, ILF3, INAFM1, INHCAP, INKA1, INPP5D, INSC, INTS4P1, INTS4P2, IPCEF1, IPO5, IQCJ, IQGAP2, IQSEC3, IQSEC3P1, IRAG2, IRAK3, IRF2BP1, IRF2BP2, IRF5,
IRF8, IRGC, IRGM, IRS2, IRX3, ISL2, ITGA2B, ITGA4, ITGAD, ITGAL, ITGAM, ITGAX, ITGB2, ITGB7, ITIH4, ITLN1, ITM2A, ITM2C, ITPKB, JAML, JAZF1, JDP2, JPH2, KBTBD11, KBTBD13,
KCNAB2, KCNE2, KCNE3, KCNE5, KCNG2, KCNH2, KCNJ1, KCNJ14, KCNK17, KCNK4, KCNK5, KCNQ5, KCNS1, KCNT1, KDELR1, KDM2B, KEAP1, KHDC3L, KIAA0930, KIAA1755, KIF17, KIF21B, KIF28P, KIFC3, KIR2DL1,
KIR2DL3, KIR2DL4, KIR3DL1, KIR3DL2, KIRREL2, KIRREL3, KL, KLF13, KLHDC1, KLHDC7B, KLHL6, KLK1, KPTN, KRAS, KRI1, KRT17P1, KRT17P2, KRT17P6, KRT18P33, KRT18P34, KRT18P55, KRT18P63, KRT3, KRT79, KRT81,
KRT86, KRT8P26, KRTAP5-10, KRTAP5-9, KY, LAGE3P1, LAIR1, LAIR2, LAPTM5, LAT2, LBP, LCN10, LCN6, LCP1, LCP2, LCT, LDC1P, LDHAP2, LDHD, LEFTY1, LGALS12, LGALS9, LGALS9B, LGALS9C, LHX3,
LHX6, LIG1, LILRA1, LILRA2, LILRA4, LILRB2, LILRP2, LIMD2, LIN7A, LINGO3, LIPF, LIPJ, LIPM, LIPN, LIPT2, LMAN1L, LMO2, LMTK3, LOC102723475, LOXHD1, LPAL2, LPAR5, LPCAT2, LPL, LPO,
LPXN, LRCH4, LRIT3, LRMDA, LRP3, LRPAP1, LRPPRC, LRRC18, LRRC25, LRRC37A15P, LRRC3C, LRRC43, LRRC56, LRRC63, LRRC75A, LRRC8C, LRRIQ4, LRRK2, LRTM2, LRTM3, LSP1, LST1, LTA, LTB, LTC4S,
LTK, LY6G6C, LY75, LY75-CD302, LY86, LYARP1, LYG1, LYL1, LYSMD2, LYST, M1AP, MAD1L1, MAGOH2P, MAN1C1, MAN2A2, MAN2B1, MANBA, MAP10, MAP2K5, MAP4K1, MAP4K2, MAPK10, MAPKAPK3, MARCKSL1P1, MARCO,
MARK2P9, MARS1, MARS2, MAT2A, MATK, MATN4, MAX, MBD3L1, MBP, MCCD1P2, MCEMP1, MCFD2P1, MCHR2, MCRIP2P1, MCTP1, MED28P3, MED28P7, MEF2B, MEF2D, MEGF6, MEI1, MEP1B, MFAP4, MFNG, MFSD1,
MFSD2A, MFSD6L, MGAM, MGAM2, MGAT3, MICD, MICF, MILR1, MINAR1, MIPEPP3, MIS18BP1, MKRN6P, MLC1, MLN, MLNR, MMP17, MMP21, MMP25, MMP8, MMP9, MMS19, MNDA, MOK, MORN5, MPEG1,
MPO, MPZ, MRAS, MRC2, MRGPRE, MRGPRF, MRGPRG, MROH7-TTC4, MROH8, MRPL4, MRPL42P2, MRPL48P1, MRPS10P1, MRPS17P9, MRPS18AP1, MRPS31P2, MRPS31P4, MRPS35, MS4A14, MS4A18, MS4A2, MS4A3, MS4A6A, MS4A7, MSN,
MSRA, MST1P2, MSTN, MT-ND1, MT-ND2, MT1XP1, MTCO1P17, MTCO1P54, MTCO2P9, MTHFD2, MTMR8, MTND1P23, MTND2P40, MTND3P23, MTND4P25, MTRF1LP1, MTX1LP, MUC20P1, MUSTN1, MVB12B, MX2, MYADML2, MYB, MYBPC3, MYBPH,
MYC, MYH13, MYH3, MYL12BP1, MYL6P1, MYLK2, MYLK4, MYO1A, MYO1F, MYO1G, MYO1H, MYOM2, MYPOP, MZB1, N4BP2L1, NAA11, NAA80, NACAP8, NANOGNBP3, NAPA, NBEAP3, NBPF17P, NBPF8, NCAM1, NCF1,
NCF1B, NCF1C, NCF2, NCF4, NCKAP1L, NCR3, NDUFA5P1, NDUFB4P8, NEIL3, NEK3, NELFA, NENFP2, NFAM1, NFATC2, NFATC4, NFE2, NHLH1, NHLRC4, NHSL2, NIFKP6, NINJ2, NIPSNAP3B, NKD2, NKG7, NKX2-3,
NKX3-2, NLE1, NLGN3, NLRC3, NLRC4, NLRC5, NLRP11, NLRP12, NLRP2B, NLRP3, NLRP6, NME8, NMI, NNT, NOA1, NOD2, NOG, NOMO3, NOP14, NOP53, NOX1, NPAS1, NPBWR2, NPIPA2, NPIPA3,
NPIPB7, NPM2, NPM3, NPPA, NR1I2, NRL, NRN1L, NRROS, NRXN2, NSUN5, NSUN5P1, NT5CP1, NT5CP2, NT5DC4, NT5M, NTN1, NTN3, NTN5, NTNG2, NTRK1, NTSR1, NUCB2, NUDT19P3, NUDT3, NUP42,
NUTM1, NUTM2A, NUTM2B, NUTM2E, NXF3, OAF, OCM, OCSTAMP, ODAD1, OGDHL, OGFOD1P1, OGT, OLIG1, OLIG2, OMG, OPRL1, OR10AB1P, OR10AE1P, OR11H7, OR12D2, OR1K1, OR2AE1, OR2B11, OR2C1, OR4A49P,
OR52B2, OR52B3P, OR52K3P, OR56B4, OR5B12, OR5C1, OR5K2, OR6B3, OR6L1P, OR6L2P, OR6R2P, OR7E115P, OR7E117P, OR7E163P, OR7E7P, OR7M1P, OR8R1P, OR9N1P, ORAI1, ORAI2, OSBPL5, OSCAR, OSM, OVCH1, OVCH2,
P2RX1, P2RX5, P2RX7, P2RY10, P2RY11, P2RY14, P2RY2, P2RY6, P2RY8, PABPC1, PABPC1P3, PABPC1P7, PABPN1L, PADI2, PADI4, PAICSP3, PALD1, PALM2AKAP2, PARP8, PARVG, PATL2, PAX8, PBX2P1, PBX4, PCBP3,
PCCA, PCDH12, PCID2, PCNAP4, PCNPP1, PCNX1, PCP2, PDCD7, PDCL3P1, PDE1B, PDE4A, PDE4B, PDE6G, PDE6H, PDE9A, PDIA3P2, PDLIM1P4, PDSS1P2, PDYN, PECAM1, PEMT, PFN1P11, PFN1P12, PFN1P4, PGAM2,
PGBD5, PGLYRP1, PHACTR3, PHB1P9, PHC1P1, PHF7, PHGDH, PIGBOS1, PIGHP1, PIK3AP1, PIK3CD, PIK3CG, PIK3R5, PIK3R6, PILRA, PILRB, PIN1, PIP5KL1, PITPNM1, PIWIL4, PKD1P1, PKD2L1, PKMP3, PLA2G12AP1, PLA2G2C,
PLAAT5, PLAC8, PLAC8L1, PLAC9, PLB1, PLCB2, PLCH1, PLD4, PLD6, PLEK, PLEKHA8P1, PLGLA, PLPPR3, PLTP, PLXND1, PML, PMS2P10, PMS2P2, PMS2P5, PMS2P6, PMS2P9, PNLDC1, PNMA5, PNMT, PNP,
PNPLA1, POGLUT2, POLE, POLN, POLR1D, POLR2KP1, POM121B, POPDC2, POTEB3, POU2F2, POU5F1P3, POU5F1P6, PPAN, PPAN-P2RY11, PPFIBP2, PPIAL4C, PPIL1P1, PPP1CC, PPP1R16B, PPP1R1B, PPP1R27, PPP1R2P1, PPP1R3F, PPP2R2D, PPP2R2DP1,
PPP5C, PPRC1, PRADC1P1, PRAM1, PRAMEF19, PRCP, PRDM12, PRDM8, PRELID2P1, PRELID3BP11, PRELID3BP6, PREX1, PRF1, PRG2, PRG3, PRKCB, PRKCD, PRKCQ, PRKD2, PRKXP1, PROK1, PROK2, PROSER1, PROZ, PRPS1P2,
PRR23A, PRR25, PRRT4, PRSS21, PRSS33, PRSS36, PRSS3P4, PRSS46P, PRSS51, PRSS55, PRSS57, PRTN3, PSD, PSD2, PSD4, PSMB3P2, PSMB8, PSPHP1, PSTPIP1, PTAFR, PTCHD3P2, PTGDR2, PTGER2, PTGER4, PTGER4P2,
PTGES3P4, PTGS1, PTK2B, PTP4A2P1, PTPN20CP, PTPN22, PTPN2P2, PTPN6, PTPN7, PTPRC, PTPRCAP, PTPRE, PTPRN2, PTTG1P1, PTX4, PUS1, PVRIG2P, PWWP2B, PXDNL, PXK, PYCARD, PYGL, PYHIN1, PYROXD1, QRFP,
QTGAL, QTRT1, RAB11B, RAB20, RAB27A, RAB28P5, RAB33A, RAB37, RAB38, RAB3C, RAB41, RAB43P1, RAB44, RAB5CP2, RAB7B, RAC2, RAD23BP1, RAD23BP3, RALGAPA2, RANP3, RANP4, RANP8, RAPGEF3, RARRES2P1, RARRES2P2,
RASA3, RASA4DP, RASAL3, RASGRF1, RASGRP2, RASGRP4, RASL10A, RASSF1, RASSF2, RASSF4, RASSF5, RAVER1, RBM44, RBMS1P1, RBMXP4, RBPJL, RCBTB2, RCC2P1, RCSD1, RCVRN, RELT, RET, RETN, RFLNB, RFPL2,
RFPL3, RFPL3S, RFPL4AP6, RFX8, RFXAP, RGL4, RGS1, RGS14, RGS17P1, RGS18, RGS19, RGS8, RGS9BP, RHEBL1, RHO, RHOG, RHOH, RHOQP1, RHOQP2, RHOU, RHOXF1, RHOXF1P1, RHOXF1P2, RHOXF1P3, RHOXF2,
RHOXF2B, RILPL2, RIMBP3, RIMBP3B, RIN1, RIN3, RNASE11, RNASE2, RNASE3, RNASE6, RNASEH2B, RNF112, RNF125, RNF166, RNF175, RNF24, RNF39, ROPN1L, RP1L1, RPL12P10, RPL12P16, RPL12P25, RPL12P7, RPL13P12, RPL18,
RPL18AP7, RPL21P10, RPL21P110, RPL21P119, RPL21P132, RPL21P2, RPL21P3, RPL23AP4, RPL23AP49, RPL23AP60, RPL23P2, RPL29P23, RPL30P2, RPL31P52, RPL32P29, RPL34P22, RPL34P33, RPL36AP15, RPL36P4, RPL6P27, RPL7AP14, RPL7P43, RPL7P45, RPL7P51, RPL7P56,
RPL9P28, RPL9P29, RPL9P33, RPL9P7, RPL9P8, RPLP1P6, RPS12P28, RPS12P31, RPS15AP27, RPS15AP36, RPS20P32, RPS20P33, RPS21P1, RPS21P4, RPS26P49, RPS28, RPS28P7, RPS2P52, RPS2P55, RPS3AP24, RPS4XP16, RPS6, RPS6KA1, RPS6P8, RPS7P1,
RPS7P6, RPSAP22, RPSAP39, RPSAP41, RPSAP46, RPUSD4, RRAGD, RREB1, RRM2P3, RRN3P1, RRN3P2, RRP12, RSL24D1, RSL24D1P11, RSL24D1P6, RSL24D1P8, RTN4R, RUFY4, RUNX1, RUNX2, RUNX3, RXFP2, RXRA, S100A12, S100A4,
S100A8, S100A9, S100B, S100P, S100Z, S1PR4, SAE1, SALL4P6, SAMD10, SAMSN1, SAP25, SAPCD1, SAPCD2, SASH3, SATB1, SAXO4, SCGB1A1, SCGB2B2, SCML2P2, SCPEP1, SDR16C6P, SEC31B, SEL1L2, SELL, SELPLG,
SEMA3G, SEMA4A, SEMA4D, SEMG1, SEPHS1P1, SEPHS1P6, SEPTIN12, SEPTIN14P2, SEPTIN14P4, SEPTIN5, SEPTIN6, SERPINB10, SERPINB12, SERPINE3, SERPINI2, SETDB2, SETP17, SFXN4, SH2B2, SH2B3, SH2D3C, SH2D4B, SH3BP1, SH3BP2, SH3GL1P3,
SH3KBP1, SH3RF3, SH3TC1, SHANK1, SHC3, SHLD2P3, SHMT2, SIGLEC1, SIGLEC10, SIGLEC12, SIGLEC14, SIGLEC17P, SIGLEC22P, SIGLEC26P, SIGLEC29P, SIGLEC5, SIGLEC6, SIGLEC7, SIGLEC8, SIGLEC9, SINHCAFP2, SIPA1, SIRAL2, SIRPA, SIRPB1,
SIRPB2, SIRPB3P, SIRPD, SIRPG, SKOR1, SLA, SLA2, SLAIN1, SLAMF8, SLC10A6, SLC12A5, SLC12A9, SLC15A3, SLC16A14, SLC16A6P1, SLC17A9, SLC19A1, SLC1A4, SLC1A5, SLC22A1, SLC22A13, SLC22A14, SLC22A15, SLC22A16, SLC22A20P,
SLC22A31, SLC22A4, SLC24A3, SLC25A1P1, SLC25A1P5, SLC25A36P1, SLC25A41, SLC26A1, SLC26A4, SLC26A5, SLC26A7, SLC27A2, SLC27A6, SLC28A3, SLC2A3P1, SLC2A5, SLC2A9, SLC31A1P1, SLC35E1P1, SLC38A10, SLC38A5, SLC39A11, SLC39A8, SLC43A1, SLC43A3,
SLC45A2, SLC67A1-AS, SLC6A18, SLC75A1, SLC7A1, SLC7A5P1, SLC8B1, SLC9A3, SLC9A3P3, SLC9A7P1, SLC9B2, SLCO4A1, SLCO5A1, SLFN11, SLFN12, SLFN13, SLN, SLPI, SMCO2, SMIM10, SMIM17, SMIM23, SMIM35, SMIM45, SMPDL3B,
SMURF2P1, SNAI3, SNAPC5P1, SNRPGP14, SNRPGP5, SNTB1, SNX15, SNX18P7, SNX20, SNX25P1, SNX29P1, SNX6P1, SOHLH2, SORD, SORL1, SOWAHD, SOX18, SP140, SPACA4, SPACA7, SPACA9, SPAG17, SPAG8, SPATA45, SPATA8,
SPATA9, SPDYE12, SPDYE15, SPDYE17, SPDYE20P, SPDYE4, SPEF1, SPHK2, SPI1, SPINK8, SPMIP10, SPN, SPNS2, SPNS3, SPRN, SPRY1, SPRY2, SPTLC2, SPZ1, SRD5A2, SRGN, SRP68P3, SRP9P1, SRSF10P1, SRSF9P1,
SSPN, SSTR3, SSX7, ST3GAL4, ST3GAL6, ST6GALNAC4P1, ST8SIA4, STAB1, STAB2, STAC3, STAG3L1, STAG3L3, STAP1, STARD5, STAT5A, STIMATE-MUSTN1, STING1, STK10, STK17B, STK38L, STPG2, STRCP1, STRN4, STUM, STX11,
STX16-NPEPL1, STXBP2, SUCNR1, SUDS3P1, SUGT1P1, SULT1C3, SULT6B1, SUMF2, SUMO1P1, SUMO2P19, SUSD3, SVOPL, SYCE1, SYCP2L, SYF2P2, SYK, SYMPK, SYNE3, SYNGR4, SYNPO2, SYS1-DBNDD2, SYTL1, SYTL3, TAGAP, TAMALIN,
TAOK3, TAS2R10, TAS2R38, TAS2R60, TAS2R7, TAS2R8, TBC1D1, TBC1D10C, TBC1D29P, TBC1D2B, TBC1D3L, TBC1D3P5, TBX1, TBX20, TBXA2R, TBXAS1, TCAP, TCHP, TCIRG1, TCN1, TCN2, TCP10L, TDRD15, TECTA, TEKT2,
TEKT5, TENT5A, TENT5C, TERT, TESC, TESMIN, TEX101, TEX12, TEX13D, TEX14BP, TEX22, TEX29, TEX30, TFAP2E, TFDP1, TFEC, TGFBR3L, TGIF2P1, TGM3, TGM5, TGM7, THAP12P7, THBD, THBS2, THEMIS2,
TIAL1, TIE1, TIFAB, TIPE2, TLR1, TLR4, TLR6, TLR9, TM6SF1, TM7SF3, TMC8, TMED10P2, TMED6, TMEM121B, TMEM143, TMEM154, TMEM156, TMEM160, TMEM170B, TMEM202, TMEM216, TMEM229B, TMEM252, TMEM255B, TMEM31,
TMEM71, TMEM72, TMEM89, TMIGD3, TMOD4, TMPOP2, TMPRSS11D, TMPRSS5, TMTC2, TMX2-CTNND1, TNF, TNFAIP8, TNFRSF14, TNFRSF1B, TNFRSF4, TNFSF10, TNFSF13B, TNFSF14, TNN, TNR, TNRC18, TOB2P1, TOMM20L, TOMM20P2, TOX2,
TP53I11, TP53TG5, TPCN1, TPP2, TPSAB1, TPSB2, TPSD1, TPT1, TRABD, TRAC, TRAF3IP3, TRAV30, TRAV36DV7, TRBV20OR9-2, TRBV7-3, TRBV8-2, TRDC, TREM1, TREML2, TREML3P, TREML4, TRERF1, TRGC1, TRGC2, TRGV1,
TRGV10, TRGV2, TRGV3, TRGV4, TRGV5, TRGV5P, TRGV6, TRGV7, TRGV8, TRGV9, TRGVB, TRIB3, TRIM14, TRIM26BP, TRIM50, TRIM60P18, TRIM65, TRIM71, TRIM74, TRIM75, TRIM9, TRPC4AP, TRPM2, TRPV2, TSGA10IP,
TSKS, TSNAX-DISC1, TSPAN16, TSPAN2, TSPAN32, TSPO2, TSPOAP1, TSSK1A, TSSK5P, TSSK6, TTC9B, TTLL1, TTLL11, TUBA3D, TUBA8, TUBB8P2, TUBGCP3, TXK, TXLNB, TXNRD3, TYK2, TYROBP, UBA52P8, UBA7, UBAP2,
UBE2CP2, UBE2FP1, UBE2FP3, UBE2L4, UBE2Q2P10, UBE2V2P3, UBTFL5, UBTFL6, UBXN1, UCN, UCP3, UFSP1, UGT2A3, UGT2B28, UHRF2, ULK4P1, ULK4P3, UMODL1, UNC13D, UNC45B, UNC5C, UNC5CL, UNC93B1, UNCX, UOX,
UPF3AP2, UPF3AP3, UPK3A, UPK3BP1, UPP2, UQCRBP3, UQCRHP1, UROC1, USP17L11, USP17L14P, USP17L18, USP17L20, USP41P, VAMP1, VAV1, VDAC2P3, VDR, VENTX, VILL, VIT, VKORC1L1, VLDLR, VN1R110P, VN1R11P, VN1R12P,
VN1R42P, VN1R5, VN1R83P, VNN2, VPREB3, VPS36, VPS51, VSIG4, VSIG8, VSIR, VSTM1, VTI1BP2, VWA3A, WAS, WASH4P, WBP1LP2, WDFY4, WDR45BP1, WDR88, WEE2, WIPF1, WNT10B, WNT8A, WNT8B, WT1,
XAGE1A, XAGE1B, XK, XKR5, XYLT1, YAP1P1, YARS1, YWHABP1, ZAR1L, ZBED4, ZBTB16, ZCCHC18, ZCCHC3, ZCWPW1, ZDHHC2, ZEB2, ZFP36L2, ZFP92, ZFYVE28, ZGLP1, ZIC2, ZMYND10, ZMYND12, ZNF114, ZNF177,
ZNF22, ZNF257, ZNF266, ZNF285BP, ZNF296, ZNF317, ZNF385D, ZNF414, ZNF438, ZNF439, ZNF444P1, ZNF492, ZNF516, ZNF536, ZNF558, ZNF559, ZNF559-ZNF177, ZNF582, ZNF602P, ZNF603P, ZNF648, ZNF660, ZNF683, ZNF692, ZNF705EP,
ZNF726, ZNF730, ZNF781, ZNF804A, ZNF807P, ZNF815P, ZNF831, ZNF837, ZNF849P, ZNF853, ZNF878, ZNF90, ZNF98, ZNRF1, ZNRF2P1, ZNRF2P2, ZP1, ZSCAN25, ZSWIM2, ZSWIM5P1
